# Rho-dependent protein serine/threonine kinase activity

Organism: Mus musculus
Source: Gene Ontology annotations
Aspect: molecular function
Evidence codes: IBA biological aspect of ancestor; IEA electronic annotation; ISO sequence orthology

Rho GTPase-dependent catalysis of the reaction: ATP + a protein = ADP + a phosphoprotein.

Genes annotated directly (2):
- Rock1 (Rho-associated coiled-coil containing protein kinase 1): enables, IBA; IEA; ISO
- Rock2 (Rho-associated coiled-coil containing protein kinase 2): enables, IBA; ISO

Identifier: GO:0072518
Synonyms: Rho-associated protein kinase activity; ROCK kinase activity
Parent terms: is a protein serine/threonine kinase activity
